Organism: Homo sapiens
Source: Probes & Drugs

Targets (6):
- RORC (RAR related orphan receptor C): biochemical pActivity 4.88
- CYP1A2 (cytochrome P450 family 1 subfamily A member 2): biochemical pActivity 4.95
- CYP2C9 (cytochrome P450 family 2 subfamily C member 9): biochemical pActivity 5.35
- AMPC: biochemical pActivity 6.1
- CYP3A4 (cytochrome P450 family 3 subfamily A member 4): biochemical pActivity 4.8
- CYP2C19 (cytochrome P450 family 2 subfamily C member 19): biochemical pActivity 6.65

Compound: WAY-303922
